Organism: Homo sapiens
Source: DisGeNET, all sources
Class: Disease or Syndrome

Score below 0.1, mostly text-mined (13):
- ELN (elastin)
- HSPA1A (heat shock protein family A (Hsp70) member 1A)
- HSPA1B (heat shock protein family A (Hsp70) member 1B)
- HSPB1 (heat shock protein family B (small) member 1)
- HSPB2 (heat shock protein family B (small) member 2)
- IL1B (interleukin 1 beta)
- PIK3CA (phosphatidylinositol-4,5-bisphosphate 3-kinase catalytic subunit alpha)
- PIK3CB (phosphatidylinositol-4,5-bisphosphate 3-kinase catalytic subunit beta)
- PIK3CD (phosphatidylinositol-4,5-bisphosphate 3-kinase catalytic subunit delta)
- PIK3CG (phosphatidylinositol-4,5-bisphosphate 3-kinase catalytic subunit gamma)
- MAPK3 (mitogen-activated protein kinase 3)
- TRPV1 (transient receptor potential cation channel subfamily V member 1)
- HSPB3 (heat shock protein family B (small) member 3)

Disease: Effects of heat
UMLS: C0221500
